# NSC-37031

Organism: Homo sapiens
Source: Probes & Drugs

Targets (8):
- CYP1A2 (cytochrome P450 family 1 subfamily A member 2): biochemical pActivity 5.9
- CYP2C9 (cytochrome P450 family 2 subfamily C member 9): biochemical pActivity 5.1
- ATIC (5-aminoimidazole-4-carboxamide ribonucleotide formyltransferase/IMP cyclohydrolase): biochemical pActivity 5.11
- HIF1A (hypoxia inducible factor 1 subunit alpha): biochemical pActivity 5.5
- CYP2C19 (cytochrome P450 family 2 subfamily C member 19): biochemical pActivity 5.4
- ALDH1A1 (aldehyde dehydrogenase 1 family member A1): biochemical pActivity 5.15
- ALOX15 (arachidonate 15-lipoxygenase): biochemical pActivity 5.4
- HSD17B10 (hydroxysteroid 17-beta dehydrogenase 10): biochemical pActivity 5.75
